# EBF1 (EBF transcription factor 1)

Organism: Homo sapiens
Source: TransmiR v3, literature

Repressed microRNAs (1):
- hsa-mir-34a: U2932, Luciferase reporter assay; PMID 29946193
